Gene set: PSMA8
Species: Homo sapiens
Database: Enrichr library huMAP
Set type: proteins that physically interact with the named protein or belong to its complex
Resource: http://proteincomplexes.org/

Genes (17):
PSMA1, PSMA2, PSMA3, PSMA5, PSMA6, PSMB1, PSMB2, PSMB5, PSMB6, PSMB7, PSMB9, PSMC1, PSMC2, PSMC3, PSMC5, PSMD1, PSMD2
